Organism: Mus musculus
Source: miEAA, NPInter mature

microRNAs (4):
mmu-miR-125b-2-3p, mmu-miR-203-3p, mmu-miR-676-3p, mmu-miR-295-3p

microRNA set: Rbm18
